# hsa-miR-944

Organism: Homo sapiens
Source: DIANA-TarBase v9

Targets supported by PAR-CLIP (78):
ABCE1, ADAM10, AEBP2, ANKRD33B, AP3B1, ARK2N, ARL5B, ATP2A2, ATXN1L, BAZ2B, BCL7A, BSDC1, C5orf15, CAPZA1, CASD1, CASK, CCDC6, CCNL1, CDC42SE2, DDX3X, DUSP5, EIF2S1, EIF4G2, ELP4, ERO1A,
ETF1, GNB4, GORASP2, H3C8, HDAC1, HIPK3, HMGB2, HS2ST1, IGF1R, INPP5A, IPMK, KRAS, LCOR, MARS1, MGAT3, MTREX, NACC1, NETO2, NFE2L2, NR3C1, NSD3, PCNA, PHLDB2, PIAS4, PLEKHB2,
PNPT1, PPP6C, PRDM1, RNF168, RNF217, RREB1, RSF1, RUNX2, SACS, SERBP1, SERPINB9, SOX9, SPSB1, TAOK1, TBL1XR1, TCERG1, TMPO, TNPO1, TSLIG2, TXNDC12, UBE2Z, UBP1, VEZF1, WDR3, WDR33,
ZDHHC17, ZFP36L1, ZNF14
